Organism: Homo sapiens
Source: Harmonizome dataset HMDB Metabolites of Enzymes
Set type: metabolite
Association: protein-metabolite associations by manual literature curation
Measurement: association by literature curation

Genes (34):
- APOE (apolipoprotein E)
- PNPLA3 (patatin like domain 3, 1-acylglycerol-3-phosphate O-acyltransferase)
- APOB (apolipoprotein B)
- PNLIP (pancreatic lipase)
- PLB1 (phospholipase B1)
- APOA4 (apolipoprotein A4)
- DGAT2 (diacylglycerol O-acyltransferase 2)
- LIPE (lipase E, hormone sensitive type)
- MOGAT3 (monoacylglycerol O-acyltransferase 3)
- CPT1B (carnitine palmitoyltransferase 1B)
- LIPA (lipase A, lysosomal acid type)
- MOGAT1 (monoacylglycerol O-acyltransferase 1)
- P4HB (prolyl 4-hydroxylase subunit beta)
- LPL (lipoprotein lipase)
- PNPLA4 (patatin like domain 4, phospholipase and triacylglycerol lipase)
- LIPG (lipase G, endothelial type)
- CETP (cholesteryl ester transfer protein)
- MOGAT2 (monoacylglycerol O-acyltransferase 2)
- CPT2 (carnitine palmitoyltransferase 2)
- DGAT1 (diacylglycerol O-acyltransferase 1)
- LIPF (lipase F, gastric type)
- SLC27A1 (solute carrier family 27 member 1)
- CES1 (carboxylesterase 1)
- CEL (carboxyl ester lipase)
- PNLIPRP1 (pancreatic lipase related protein 1)
- CPT1A (carnitine palmitoyltransferase 1A)
- PNLIPRP2 (pancreatic lipase related protein 2 (gene/pseudogene))
- MGLL (monoglyceride lipase)
- APOA5 (apolipoprotein A5)
- LIPC (lipase C, hepatic type)
- CD36 (CD36 molecule (CD36 blood group))
- APOA1 (apolipoprotein A1)
- MTTP (microsomal triglyceride transfer protein)
- APOC3 (apolipoprotein C3)

Gene set: TG(18:1(9Z)/20:1(11Z)/20:5(5Z,8Z,11Z,14Z,17Z))
Link: http://www.hmdb.ca/metabolites/HMDB49937
